Organism: Mus musculus
Source: Gene Ontology annotations
Aspect: molecular function
Evidence codes: IEA electronic annotation; ISO sequence orthology; ISS sequence or structural similarity

Genes annotated directly (2):
- Crebbp (CREB binding protein): enables, ISS; ISO
- Ep300 (E1A binding protein p300): enables, ISS; IEA; ISO

GO term: histone H3K27 acetyltransferase activity
Catalysis of the reaction: acetyl-CoA + histone H3 L-lysine (position 27) = CoA + histone H3 N6-acetyl-L-lysine (position 27).
Identifier: GO:0044017
Synonyms: histone acetylase activity (H3-K27 specific); histone acetyltransferase activity (H3-K27 specific); histone H3-K27 acetyltransferase activity; histone lysine N-acetyltransferase activity (H3-K27 specific)
Parent terms: is a histone H3 acetyltransferase activity
